# molybdenum ion binding (GO:0030151)

Organism: Homo sapiens
Source: miEAA, GO Annotations indirect mature

microRNAs (25):
hsa-miR-4793-5p hsa-miR-6792-3p hsa-miR-513b-3p hsa-miR-4428 hsa-miR-100-5p hsa-miR-4659b-3p hsa-miR-34b-3p hsa-miR-6875-3p hsa-miR-6881-3p hsa-miR-4279 hsa-miR-4668-5p hsa-miR-4659a-3p hsa-miR-877-3p hsa-miR-4434 hsa-miR-140-3p hsa-miR-26b-5p hsa-miR-627-3p hsa-miR-155-5p hsa-miR-5196-3p hsa-miR-5003-3p hsa-miR-5703 hsa-miR-942-5p hsa-miR-1236-3p hsa-miR-4516 hsa-miR-4691-5p
